microRNA set: AGCCCUU
Species: Mus musculus
Database: miEAA, miRBase Seed family mature

microRNAs (2):
mmu-miR-129-2-3p, mmu-miR-129-1-3p
